# Thalamus, sensory-motor cortex related

Organism: Mus musculus
Source: Enrichr library Allen Brain Atlas
Set type: genes expressed above or below the brain average in a brain structure
Resource: http://www.brain-map.org/

Up-regulated or higher (301):
Cd8b1 Arsa Kcnc2 Or52b4 Fhdc1 Ppp4r4 Creg1 Rreb1 Rell1 Retreg1 Arid5a Ctrc Sema6a Shc3 Shisal1 Mmgt1 Glipr2 Capn10 Kcnj12 Hexim1 Nrl Ifnb1 Gzma Plekha7 Adamts15
Ccm2 Abhd12b Pdp1 Cbx8 Camk1d Tmem163 Plekhg1 Lcn8 Fign Crybb3 Gjc1 Kdm3b Tnnt1 Nefh Wrn Adarb1 SLC35E2B Rev1 Clpx Atp11c Cnksr3 Tbc1d14 Irag1 Frmd4a Tekt5
Ybey Khdc4 Anapc7 Unc5c Srxn1 TP63 Gdpd5 Ehbp1 Lamp2 Zfat Agfg1 Setd7 Rbm6 BOD1L1 Nek1 Zscan21 Synj2 Sel1l3 Akr1e1 Gbe1 Ppfibp1 Pkp2 Tfcp2l1 Extl3 Xylt2
Sdk2 Cdkn1b Grm1 Inpp5a Pakap Myh13 Apbb2 Grk5 Arhgap28 Iqck Ckap4 Lef1 Tanc1 Sash1 Palld Adarb2 Entrep1 Fez2 St3gal4 Cbx4 Opn3 Clmn Depdc5 Slc25a41 Vsig8
Gpr12 Septin10 Ankrd34c Samd5 Heg1 Nr2f1 Fzd6 Far2 Cthrc1 Ntng1 C6ORF201 Plcb4 Dnaaf19 Bok Vipr2 Tspan14 Lrtm2 Wnk2 Ttc19 Chst8 Prkch Fam110b Myo5a Adgrf5 Flnb
Gadd45b Elmo1 Sergef Txn1 Slc29a1 Iah1 Tlcd4 F2r Lancl3 Rrp9 C2ORF88 Il9r Tln2 Arl5c C17ORF85 Tcf7l2 Cit SLCO1B3 Gpc1 Tpd52l1 Ift57 Gabrd Nrip3 Trpm2 Galnt17
Phlpp1 Cdyl Zdhhc14 Trpc3 Rttn Ccdc136 Ptpn4 Fem1c Scube2 Pcdha1 Foxi3 Irs2 Atpaf1 Wdr5 Rhou Sh3d19 Prickle1 Rab37 Ogg1 Atg4a Ptar1 Nfe2l3 Fam20c Surf6 Th
Nup37 Osbpl3 Il27ra Lrrtm1 Cetn1 Slc12a8 Prss37 Gss Tspan9 Epo Slc6a13 Acsl3 Prkcd Rasl11a Slitrk6 Ppp1r27 Tmprss3 Phactr4 Chrna4 Nup35 Eml1 Slco2a1 Shisa6 Tmem131 LHFP
Eml3 Ppp2r5d Myo1b Megf9 C9ORF142 Phactr2 Zfp804a Gtf2ird1 Ptpn3 Fads6 Afap1 Amotl1 Grid2ip Ero1b Gata3 Tspan11 Zmat4 Cacnb2 Adcy10 Ccdc134 Socs6 Or6a2 B4galt5 Mrps28 Rora
Wnt3 Kcna4 Syt9 Rgs16 Srgap1 Ptpn7 Uros Cacng5 Vav3 Dlst Gdf11 Glrx2 Epn3 Ppard Tiam1 Mybph Gabra4 Avpi1 Tbc1d25 Kcnj9 Ogfrl1 Rims3 Osbpl5 Fras1 Adamts19
Rasgrp4 Unc45a Secisbp2l Zdhhc22 Kcnip4 Cntn4 Auts2 Kitl Nt5dc3 Tspan33 Rorb Fryl Zfhx3 Abca9 Snapc5 Tafa4 Mical2 Mef2a Slc25a37 KIAA1804 Vangl1 Fgd3 Fam163a Rrad Paqr8
Ramp3 Il18r1 Grin2c Prox1 Cacna1c Iyd Zdhhc11 Rab4a Spock3 Themis Rgs8 Adgra1 Ggt7 Kcnq3 AIM1 Inpp4b L1cam Amn Chrnb2 Pde7b Oas2 Esyt2 Shank3 Ddah1 Hrh3
Sptlc2

Down-regulated or lower (300):
Ssbp3, Panx1, Dip2c, Tlr1, Akr1b1, Col6a1, Tmem231, Efhc2, Uck1, Acp6, Gpr85, Polh, S100a10, Nudt16, Tram2, Cntn5, CYP4F2, Mpp4, Mab21l1, Ptgr1, Cblc, Upk1b, Mmp9, Fcho2, Cul4b,
Marchf4, Tmco1, Rpap1, Pcdh18, Aldh16a1, Etfb, LGALS9B, Gpx2, Slc6a1, Scg3, Hcn1, Pole4, Bcl10, Mrap2, Slc9a5, Hrh1, Garin5a, Ephx1, Parm1, Lfng, Rps10, Ccdc83, Rag2, S100a6, Kcnc4,
Gfus, Tex22, Cadps2, Pdk4, Btk, Rgs1, Mob3b, Rasgef1c, Pth1r, Peli1, Adam33, Serpini1, Pjvk, Slc9a9, Sox5, Stk40, Impa2, Hspa14, C1ORF115, Rgs10, Ubqln2, Cyp7a1, Trerf1, Apex2, Pigp,
Slc67a2, Afdn, Prlhr, Cfap68, Igf1, Hunk, Lrrc4b, Atp2b4, Fosl1, Sh3pxd2a, Pak6, Insyn2a, Aox1, Lama3, Scamp3, Pigf, Depdc7, Slc22a5, C4ORF33, Ido1, Fgfr1, TAS2R7, Syn3, Shh, Srgap3,
Bbs10, Ankfn1, Pdgfd, P2ry14, C1galt1, Rubcnl, Tmem131l, Gcnt2, Itga10, Mlc1, Ano9, Trpc5, P2rx2, Eid2b, Psmf1, Suox, Ephb3, Abhd11, Birc5, Gtf2a2, Gimap4, Elf3, Tlr8, Tbx3, Mlf1,
Nynrin, Zfp518a, Sall3, Bean1, Galnt2, Dmbx1, Chtf18, Mapk12, Cd274, Bcr, Fundc1, Cnr1, Sema3a, Dnd1, Zfp503, Ctss, Slc26a8, Cntnap4, Utrn, Boc, Mmp11, Sh2d1b1, Rdh12, Rtl5, Rcor2,
E2f3, Zfp82, Cxcr1, Reln, Nagk, Tmed3, Rapgef4, Akr1d1, Tmtc1, Irgc, Rhbdf1, Penk, Slc1a4, Ckap2l, Rps12, Pgrmc2, Kcnmb1, Rhbdl3, Ebpl, Ptpru, Fscn3, Liph, Klhdc8b, CXORF23, AKR1C3,
Pla2g10, Wnt2b, Rhoq, Tpbg, Abcg2, Nucb1, Lrrc58, Tmem44, Ssh2, Chek1, Fhad1, Grk4, Sla, Cox4i2, Apoc2, Wwp2, Vangl2, Arhgef15, Asb5, Itgb5, Crocc, Slit2, Gba1, Hoxb13, Capza3,
Nuf2, Cd180, Tnpo1, H13, Sorcs1, Plcb3, Itpkc, Zc3h12c, Scpep1, Gucy2d, Rab3b, Ctf1, Fosl2, Acat2, Pgr, Ssbp2, Thumpd2, Fut4, F2rl2, Mrgprx3-ps, Rgs2, Gpx5, Rhpn1, Ccl17, TAS2R40,
C9ORF116, Eml5, Lgr5, Nsmce1, Igsf5, Svop, Crh, Vav2, Mrps6, Acap1, Slc19a2, Layn, C19ORF44, Lctl, Slc35a4, Sv2c, Washc1, C20ORF195, Cd80, Tmem117, Sfrp1, Hsf2, Rftn1, Aldh1l2, Adamtsl5,
Gipc2, Lmna, Cep68, Iqsec3, Insl5, C18ORF54, Top2b, Specc1l, Pmepa1, Kcnt1, Tat, Dennd3, Coq4, Nudcd2, Ccn4, Slc7a5, Ppid, Ptch1, Lrrc55, Pde4b, Atp8a1, Ccdc15, Glcci1, Plekhf2, Cripto,
Lad1, KIAA1462, MGC50722, Cimap1c, Art5, Cdkn1a, Mc4r, Rbpj, Tbl1x, Fgf15, Cdkl4, Radil, Rev3l, Ddit4l, Erap1, Ifi204, Pgd, Bcl6, Pdgfc, Slc5a1, Fbxl19, Odad3, Tmem37, Greb1l, Mest
